Organism: Candida albicans SC5314
Source: Gene Ontology annotations
Aspect: biological process
Evidence codes: IBA biological aspect of ancestor; IEA electronic annotation

Genes annotated directly (6):
- CAALFM_C306520CA (uncharacterized protein): involved in, IBA
- CAALFM_CR03930CA (uncharacterized protein): involved in, IBA
- KIN3 (serine/threonine protein kinase): acts upstream of or within, IEA
- PGA63 (Pga63p): acts upstream of or within, IEA
- SKP1 (SCF ubiquitin ligase subunit): acts upstream of or within, IEA
- SPO7 (Nem1-Spo7 phosphatase regulatory subunit): involved in, IBA

Further genes annotated to more specific terms (18):
ACC1, C6_01020W_A, CAALFM_C104200CA, CAALFM_C200790CA, CAALFM_C405160CA, CAALFM_C602930WA, CAALFM_C702780WA, CTA1, EPT1, FAS2, FEN1, KAR3, KAR5, SHP1, SMP2, SNF7, SPT23, VPS4

GO term: nuclear envelope organization
A process that is carried out at the cellular level which results in the assembly, arrangement of constituent parts, or disassembly of the nuclear envelope.
Identifier: GO:0006998
Synonyms: nuclear envelope organisation
Parent terms: is a membrane organization; part of nucleus organization; part of endomembrane system organization
Child terms with annotated genes: nuclear membrane organization (19)
